hsa-miR-653
Homo sapiens, Harmonizome dataset TargetScan Predicted Conserved microRNA Targets

microRNA 653. microRNAs (miRNAs) are short (20-24 nt) non-coding RNAs that are involved in post-transcriptional regulation of gene expression in multicellular organisms by affecting both the stability and translation of mRNAs. miRNAs are transcribed by RNA polymerase II as part of capped and polyadenylated primary transcripts (pri-miRNAs) that can be either protein-coding or non-coding. The primary transcript is cleaved by the Drosha ribonuclease III enzyme to produce an approximately 70-nt stem-loop precursor miRNA (pre-miRNA), which is further cleaved by the cytoplasmic Dicer ribonuclease to generate the mature miRNA and antisense miRNA star (miRNA*) products. The mature miRNA is incorporated into a RNA-induced silencing complex (RISC), which recognizes target mRNAs through imperfect base pairing with the miRNA and most commonly results in translational inhibition or destabilization of the target mRNA. The RefSeq represents the predicted microRNA stem-loop. [provided by RefSeq, Sep 2009] (NCBI Entrez Gene Database, 724023)

Link: http://www.targetscan.org/cgi-bin/targetscan/vert_70/targetscan.cgi?mirg=hsa-miR-653
Set type: microRNA
Association: target gene-microRNA associations predicted using conserved miRNA seed sequences
Measurement: association by computational motif search

Genes (219):
PDIK1L, OSBPL11, C12orf75, USB1, EGR2, ZNF532, LRRC58, FSHR, URI1, TMCC3, MLF1, EIF3A, DACH1, C4orf33, EPPIN-WFDC6, POU4F1, CDK13, WAC, C6, NOS1, RMDN2, SUZ12, CLINT1, CTTNBP2NL, TOPORS,
MED13, FBN1, PBX1, PLPP6, DCUN1D1, TMED7, BIRC6, TMEM45B, TMEM60, PARP8, SLC36A4, ZBTB14, GRIA3, ANKRD6, MXD3, SPRY2, GRAMD4, TRAM2, UBE2N, EPS8, SLC12A2, HDAC5, GPC6, EMSY, CEP250,
UBTF, DAPP1, ELF2, TPBG, RBMXL2, FMOD, SURF4, RIMS2, NFIA, ANO8, CKAP2, SHISA6, MOG, SLC2A12, ZDHHC20, IQCJ-SCHIP1, SCHIP1, OPA1, SCAF11, CR1, AGMO, CHST7, TMF1, KANSL1, CAMK2B,
COPS7B, IGF2R, ZBTB46, ZMYM2, CSRNP3, CPXM2, DLG2, CIT, LARP4, CISD2, GIMAP4, RELL1, ATP2B2, RAB5C, ZFPM2, JAZF1, TWF1, CITED2, CASP7, ZSWIM6, ADPRHL1, LRRC15, MINAR1, PPM1L, SLC17A5,
TAC3, RBM19, RUBCNL, ADAMTSL3, ZNF654, PPP1CB, NUS1, YWHAE, MECP2, GALNT7, C1orf52, HACD3, CTDSPL2, MIPOL1, CYBB, TXLNB, TRIM5, MYCL, NUFIP2, MRPL30, MLLT3, PARD6B, ZNF544, KCNK15, SLU7,
GRIK2, TRPM7, TRAPPC6B, NOVA1, NT5C2, PARP11, ATP2B1, ATRN, ACACA, PCNX1, RALBP1, DPH6, CALM2, CROT, SNTB1, CTBP1, ZCCHC14, HAPSTR1, METTL15, RAI14, CYB5B, NR6A1, PCDH19, ADGRF2P, GDE1,
CAB39, HYCC2, FSTL4, CREBBP, MRPS25, ST6GALNAC3, PHTF2, ZNF644, EBF3, CLOCK, ZMIZ1, TSC22D3, RBM12B, MEIS1, CTNND2, HNRNPC, ZDHHC2, KCMF1, PADI2, SPON1, LYPD6, PRPF38A, ZNF280C, TTC9, ZEB1,
ACVR2A, ACVR2B, CCDC50, AAK1, SCML4, MIER1, LRATD1, MCTS1, PGR, PAQR5, CISD3, SENP5, ADAMTS5, FMNL3, ETV6, SHE, SYNPO2, BCAT1, KPNA4, PURB, BTG1, PRDM1, DNAL1, HELZ, CCDC9B,
QSER1, VPS53, NFIB, REPS2, PRELP, HS2ST1, INO80D, PARVA, LSAMP, FUT9, IRF4, EPHA8, FBXO32, AK4, CBL, SH3TC2, SCAI, ANTXR2, PHC3
